Organism: Homo sapiens
Source: Harmonizome dataset GO Biological Process Annotations 2023
Set type: biological process
Association: gene-biological process associations from curated gene annotations
Measurement: association by literature curation

Genes (59):
ABCB5, ADAMTS18, ATF6, BLOC1S3, BMPR1B, CACNA1C, CEP290, CHRDL1, COL5A1, COL5A2, CPAMD8, CRYBA4, EFEMP1, FBN1, FBN2, FOXC1, FOXE3, FREM2, GDF3, HES5, HIPK1, HIPK2, MAB21L1, MAB21L2, MEIS1,
MEIS2, MEIS3P1, MEIS3P2, NEUROD4, NIPBL, PAX2, PAX6, PBX1, PBX2P1, PBX3, PBX4, PITX2, POLR2D, PRSS56, RAB18, RAB3GAP1, RS1, SALL2, SCO2, SH3PXD2B, SHROOM2, SIPA1L3, SIX3, SIX6, SKI,
SLC39A5, SMG9, SMOC1, SOX2, STRA6, TGFB2, TSKU, WT1, ZDHHC16

Set: eye development
The process whose specific outcome is the progression of the eye over time, from its formation to the mature structure. The eye is the organ of sight. (Gene Ontology, GO_0001654)
Link: http://amigo.geneontology.org/amigo/term/GO_0001654
